Transcription factor: MECP2 (methyl-CpG binding protein 2)
Species: Homo sapiens
Database: TransmiR v3, literature

Repressed microRNAs (1):
- hsa-mir-184: feedback loop; PMID 18203756

Regulated microRNAs, direction not stated (1):
- hsa-mir-137: PMID 20368621
